# PMC8614154-JEM 20210836 TableS2.docx-0-Top 25 Up-Regulated Genes

Organism: Homo sapiens
Source: Enrichr library Rummagene signatures
Set type: gene sets mined from supplementary tables of open-access papers
Resource: https://rummagene.com/

Labelled up (20):
- GFRA2 (GDNF family receptor alpha 2)
- CXCL1 (C-X-C motif chemokine ligand 1)
- OR5AN1 (olfactory receptor family 5 subfamily AN member 1)
- SEMA5B (semaphorin 5B)
- OR2B11 (olfactory receptor family 2 subfamily B member 11)
- BMP10 (bone morphogenetic protein 10)
- GRM2 (glutamate metabotropic receptor 2)
- IGFN1 (immunoglobulin like and fibronectin type III domain containing 1)
- IFNLR1 (interferon lambda receptor 1)
- ABCC12 (ATP binding cassette subfamily C member 12)
- SGK2 (serum/glucocorticoid regulated kinase 2)
- PAH (phenylalanine hydroxylase)
- VTN (vitronectin)
- CXCL2 (C-X-C motif chemokine ligand 2)
- DMGDH (dimethylglycine dehydrogenase)
- GABRD (gamma-aminobutyric acid type A receptor subunit delta)
- HMGCS2 (3-hydroxy-3-methylglutaryl-CoA synthase 2)
- SPON2 (spondin 2)
- CXCL3 (C-X-C motif chemokine ligand 3)
- CTCFL (CCCTC-binding factor like)

Study: PMC8614154
